Organism: Candida parapsilosis CDC317
Source: Gene Ontology annotations
Aspect: biological process
Evidence codes: IEA electronic annotation

Genes annotated directly (2):
- BCY1 (cAMP-dependent protein kinase regulatory subunit): acts upstream of or within, IEA
- TPK2 (cAMP-dependent protein kinase catalytic subunit): acts upstream of or within, IEA

Further genes annotated to more specific terms (3):
CYR1, GPA2, SRV2

GO term: adenylate cyclase-activating G protein-coupled receptor signaling pathway
A G protein-coupled receptor signaling pathway in which the signal is transmitted via the activation of adenylyl cyclase activity which results in an increase in the intracellular concentration of cyclic AMP (cAMP). This pathway is negatively regulated by phosphodiesterase, which cleaves cAMP and terminates the signaling.
Identifier: GO:0007189
Synonyms: adenylate cyclase-activating GPCR signaling pathway; G protein signaling, adenylate cyclase activating pathway; G protein signaling, adenylyl cyclase activating pathway; G protein signalling, adenylate cyclase activating pathway; G protein signalling, adenylyl cyclase activating pathway; G-protein signaling, adenylate cyclase activating pathway
Parent terms: is a adenylate cyclase-modulating G protein-coupled receptor signaling pathway
Child terms with annotated genes: adenylate cyclase-activating glucose-activated G protein-coupled receptor signaling pathway (4)
